# type I interferon signaling pathway

Organism: Rattus norvegicus
Source: Rat Genome Database Pathway Ontology annotations
Evidence codes: IMP mutant phenotype

Type I interferon, which includes all but one of the seven known human genes, binds to distinct receptors that activate the Jak-Stat signaling pathway.

Genes annotated directly (1):
- Ifnar1 (interferon alpha and beta receptor subunit 1): IMP PMID:27999109

Identifier: PW:0000895
Parent terms: is a interferon mediated signaling pathway
